Organism: Homo sapiens
Source: KEA3, GTEx.coexp library
Content: genes co-expressed with the kinase across GTEx samples

Co-expressed genes (300):
ABCA13, ABHD11, ACAD8, ACSF2, AFF1, AKAP17A, AKT2, ALG12, ALOX12P2, AMELY, ANKRD20A8P, APLP2, APMAP, APTR, ARHGAP8, ARL5B, ARRDC3, ASAH1, ATP13A3, ATP13A4, ATP1A1-AS1, B4GALT1, B4GALT3, BCL2L11, BCL3,
BMF, BMP2, BMP8A, C16orf89, C5AR1, CALR, CAT, CATIP, CCNL1, CDC50B, CEBPB, CEMIP2, CHD1, CISH, CLN3, CLN5, CMTM7, COL23A1, COL4A3, CPQ, CPVL, CRYGN, CSRNP1, CTSB, CYB561D2,
CYB5D1, DAPK2, DEFB131A, DIO1, DNAAF4, DOCK5, DUOX2, DUSP1, DUSP6, ENTREP1, EPOR, F11R, FGFRL1, FLT4, FOXE1, FRAS1, FREM2, FRMD4B, FURIN, GADD45B, GCLM, GCNT7, GFRA2, GGT2P, GGT3P,
GLA, GLCCI1, GMEB2, GOLGA8B, GOLGA8M, GOLGA8Q, GPAT3, GPRC5A, GRK1, GSAP, HELZ2, HHEX, HIRA, HOOK2, HOOK3, HSD17B4, HSP90B1, ICAM1, IER2, IL15, INE1, INPP5J, IPCEF1, IRF1, ISG20,
ITSN2, IVD, IYD, KATNIP, KCNC3, KCNJ15, KCNJ16, KDM1B, KDM4B, KDM6B, KDR, KLHL14, KNSTRN, KRT7, KRT7-AS, LCN12, LCP2, LIMK2, LINC00896, LINC01444, LINC01508, LINC01571, LINC01806, LINC01886, LINC02036,
LIPG, LNCNEF, LONRF3, LPCAT2, LPCAT3, LRP2, LRP5L, LUCAT1, MAP2K3, MAP3K8, MARVELD2, MAT2A, MBD6, MBIP, MCL1, MCTP2, MDS2, MHENCR, MIDN, MIR22HG, MIR3907, MMP15, MNMIP1, MROH1, MT1F,
MUC15, NAMPT, NEK8, NEU1, NFKBID, NFKBIZ, NINJ1, NKX2-1, NKX2-1-AS1, NLRP3, NOCT, NPC2, NPNT, OCLN, OSBPL3, PABPC1L, PAPOLG, PARM1, PARP8, PAX8, PBX2, PBX4, PCED1A, PDE8B, PDIA3,
PEF1, PFKFB2, PHF20L1, PHYKPL, PIGA, PKHD1L1, PLA2G6, PLA2R1, PLAUR, PLEKHG4B, PLEKHH1, PLK3, PLVAP, PNP, POLM, POR, PPARD, PPIL2, PPP1R13B, PPP1R15B, PRKCD, PRKX, PRTG, PSD4, PTCSC2,
PTPRE, PTPRJ, PXN-AS1, RAB11B, RAB17, RAB20, RAB43, RALGAPA2, RASSF4, RBM47, RCBTB1, RECQL5, RGL3, RGS16, RHOXF1-AS1, RHPN1, RILP, RIPK3, RMST, RNF144B, RPN1, RTN4RL2, SALL1, SALL4, SAT1,
SBNO2, SCARF1, SDC2, SEMA3D, SEMA3F-AS1, SERTAD1, SFTA3, SH3TC1, SHISA2, SLA, SLC12A8, SLC16A11, SLC17A5, SLC25A25, SLC25A29, SLC25A45, SLC26A4, SLC26A7, SLC39A11, SLC43A3, SLC4A11, SLC4A5, SLC5A8, SLCO2A1, SMCO4,
SNAI1, SNORA48, SNORD10, SNX1, SNX22, SNX5, SOCS3, SORD, SPG11, SPRING1, ST3GAL1, STX11, STX12, SUCNR1, SYK, SYTL3, TAPBPL, TBL1Y, TCERG1L, TFF3, TG, TMED4, TMEM234, TMEM243, TMT1A,
TOP1, TPMT, TPO, TRMO, TSHR, TSTD1, TXNDC11, U2AF1L4, UBXN11, VEGFA, VNN3P, VPS16, VPS37B, WDR72, WDR86, WFDC8, ZBED2, ZBTB2, ZFAND2B, ZFP36, ZNF114, ZNF274, ZNF394, ZNF486, ZNF804B

Kinase: TRIB1 (tribbles pseudokinase 1)
